Gigathele gigas: curated Gene Ontology annotations
Source: UniProt-GOA
Evidence codes: EXP inferred from experiment

extracellular region (cellular component, GO:0005576)
- P83562 (U7-hexatoxin-Mg1a): located in, EXP PMID:12860384
- P83559 (Mu-hexatoxin-Mg2a): located in, EXP PMID:12860384
- P83561 (Beta-hexatoxin-Mg1a): located in, EXP PMID:12860384
- P83557 (Mu-hexatoxin-Mg1b): located in, EXP PMID:12860384
- Q75WH2 (U12-hexatoxin-Mg1a): located in, EXP PMID:15246762
- Q75WH3 (U11-hexatoxin-Mg1a): located in, EXP PMID:15246762
- Q75WH4 (U10-hexatoxin-Mg1a): located in, EXP PMID:15246762
- P0C2V2 (U15-hexatoxin-Mg1b): located in, EXP PMID:15246762
- Q75WG5 (Delta-hexatoxin-Mg1b): located in, EXP PMID:15246762
